Gene list: passage through meiosis defective early emb WBPhenotype:0000776
Species: Caenorhabditis elegans
Database: WormEnrichr library Phenotypes WormBase 2018
Set type: genes associated with a phenotype

Genes (66):
apc-1 apc-11 apc-17 apc-2 C02F5.12 ccd-5 cdc-25.1 cdc-26 cdk-1 com-1 csn-4 csn-6 emb-27 emb-30 erh-2 F59E12.17 fzy-1 gld-1 gld-2 imb-2 klp-10 klp-15 klp-16 klp-18 lsm-5
mat-1 mei-1 mei-2 mesp-1 pas-1 pas-2 pas-3 pas-4 pas-5 pas-6 pas-7 pbs-1 pbs-2 pbs-3 pbs-4 pbs-5 pbs-6 pbs-7 puf-12 rpn-1 rpn-11 rpn-2 rpn-3 rpn-5 rpn-6.1
rpn-7 rpn-8 rpt-1 rpt-2 rpt-3 rpt-4 rpt-5 sam-4 sdha-1 uba-1 ubq-1 ubq-2 ulp-2 vbh-1 Y57A10A.24 Y57E12AL.6
